# positive regulation of eye pigmentation

Organism: Homo sapiens
Source: Gene Ontology annotations
Aspect: biological process
Evidence codes: TAS traceable author statement

Any process that activates or increases the frequency, rate or extent of establishment of a pattern of pigment in the eye of an organism.

Genes annotated directly (1):
- HPS4 (HPS4 biogenesis of lysosomal organelles complex 3 subunit 2): involved in, TAS PMID:11836498

Identifier: GO:0048075
Synonyms: up regulation of eye pigmentation; up-regulation of eye pigmentation; upregulation of eye pigmentation
Parent terms: is a regulation of eye pigmentation; is a positive regulation of developmental pigmentation
Regulates: positively regulates eye pigmentation
